ciliary transition zone
Caenorhabditis elegans, Gene Ontology annotations

A region of the cilium between the basal body and proximal segment that is characterized by Y-shaped assemblages that connect axonemal microtubules to the ciliary membrane. The ciliary transition zone appears to function as a gate that controls ciliary membrane composition and separates the cytosol from the ciliary plasm.

Identifier: GO:0035869
Synonyms: cilial transition zone; cilium transition zone
Parent terms: is a cellular anatomical structure; part of cilium
Child terms with annotated genes: MKS complex (5); central cylinder (1)
Aspect: cellular component
Evidence codes: IBA biological aspect of ancestor; IDA direct assay

Genes annotated directly (28):
- ccep-290 (uncharacterized protein): located in, IDA PMID:26982032
- cdkl-1 (Cyclin-dependent kinase-like 1;cyclin-dependent kinase): located in, IDA PMID:26982032; IDA PMID:29420175
- che-10 (Rootletin): located in, IDA PMID:24094853
- che-13 (Intraflagellar transport protein che-13): located in, IDA PMID:12651157
- dyf-17 (Verprolin): located in, IDA PMID:21740898
- famh-161 (Protein fam-161): located in, IDA PMID:27930654
- jbts-14 (Transmembrane protein 237 homolog): is active in, IBA | located in, IDA PMID:22152675
- kap-1 (Kinesin-associated protein): is active in, IBA | located in, IDA PMID:10545497
- mks-2 (MecKel-Gruber Syndrome (MKS) homolog): is active in, IBA | located in, IDA PMID:26595381
- mks-3 (Meckelin): is active in, IBA | located in, IDA PMID:21422230
- mks-5 (Protein fantom): is active in, IBA | located in, IDA PMID:21422230; IDA PMID:21689635; IDA PMID:27623382
- mks-6 (C2 domain-containing protein): is active in, IBA | located in, IDA PMID:21422230; IDA PMID:26595381
- mksr-1 (B9 domain-containing protein 1): located in, IDA PMID:21422230
- mksr-2 (B9 domain-containing protein 2): located in, IDA PMID:21422230
- nphp-1 (Nephrocystin-1-like protein): is active in, IBA | located in, IDA PMID:21422230; IDA PMID:26595381
- nphp-4 (uncharacterized protein): is active in, IBA | located in, IDA PMID:21422230; IDA PMID:21689635
- osm-1 (Intraflagellar transport protein osm-1): located in, IDA PMID:10545497
- osm-6 (Intraflagellar transport protein 52 C-terminal domain-containing protein): located in, IDA PMID:10545497
- pitp-1 (DDHD domain-containing protein): located in, IDA PMID:21502506
- rab-28 (Ras-related protein Rab-28): located in, IDA PMID:27930654
- rpi-1 (Protein rpi-1): located in, IDA PMID:27930654
- tctn-1 (Tectonic domain-containing protein): is active in, IBA
- tmem-107 (Transmembrane protein 107): located in, IDA PMID:26595381
- tmem-138 (Transmembrane protein 138): located in, IDA PMID:26982032
- tmem-17 (transmembrane 17 domain-containing protein): is active in, IBA | located in, IDA PMID:26982032
- tmem-218 (uncharacterized protein): located in, IDA PMID:26982032
- tmem-231 (Transmembrane protein 231): is active in, IBA | located in, IDA (part of ciliated neuron) PMID:25869670; IDA PMID:26982032
- xbx-1 (Cytoplasmic dynein 2 light intermediate chain 1): located in, IDA PMID:27930654

Further genes annotated to more specific terms (1):
mks-1
